Organism: Homo sapiens
Source: Enrichr library Enrichr Submissions TF-Gene Coocurrence
Set type: genes that most often occur with a transcription factor in gene lists submitted by users
Resource: http://amp.pharm.mssm.edu/Enrichr

Genes (299):
ONECUT2, PRDM13, NXPH1, PRG2, TAC1, OSER1, FEZF2, CHD6, LPAR1, NKX32, GSC, NKX28, HOXC10, PAX5, SIX6, ANK1, DLX5, TFAP2C, SKOR1, TFAP2A, ZFHX3, HES1, EOMES, NKX62, HOXB6,
FOXD3, NEUROG1, PAX9, ACTA1, HAND1, EN1, NR5A2, DPP6, MAFB, LMX1B, TBXT, LMX1A, HMX1, POU4F3, NR2F2, FOXC2, ADCYAP1, HOXC4, NPAS4, TINAGL1, GFI1, FOXG1, OLIG3, GABRB3, NEFM,
HOXB7, LHX1, DBX1, NKX23, IRX3, ID4, BARHL1, CRMP1, MEIS2, PAX7, HHAT, FOXF2, NEUROD1, SOX9, TLX1, AURKB, NEUROD2, ONECUT3, HMX2, LHX6, MOCOS, SIX1, POU3F3, EFNA2, SOX3,
HOXC9, TLX3, SHOX2, CDH22, PDX1, ALX4, ARX, ISL1, FZD9, BHLHE40, EGR2, ASIC2, HNF1B, SFRP1, PAX1, NRARP, NPTX2, IRX4, IGF2, SOX1, MEIS1, WNT3, TAL1, CELF4, HOOK2,
NEUROG2, GRIN1, NKX21, RFX4, CBLN4, EBF2, POU4F2, HOXD13, HOXD12, SOX21, HOXC8, TBX3, SLC32A1, SIX2, HAND2, NKX22, TBX20, VGF, POU3F2, GATA2, LHX4, TFAP2B, PAX3, NRN1, FOXC1,
EYA2, NFATC1, GSX2, UNCX, SIX3, DHX15, IRX2, TBX2, RBFOX1, PROX1, MYC, EGR4, VAX1, FOXA2, OTX1, FOXD1, IRF8, PHOX2B, PCDH1, GLI2, CELSR1, LHX5, SOX14, EPHB1, MNX1,
TBX5, NFIX, LBX1, BDNF, DMRTA2, WT1, ATF3, HSPB1, ZIC5, GRM8, SALL3, GAD2, FOXB1, FLI1, TBX18, ISL2, EMX1, EBF3, HOXB13, HOXD8, EMX2, DLX1, CPLX2, GAD1, CYP26A1,
BCAN, SOX17, PITX1, HOXD11, MRTFA, OLIG1, NPPC, HOXD9, LHX3, CBLN1, EN2, PAX6, DLX3, BCL11A, EVX2, GRID1, GBX2, NR2E1, CACNA1B, PXDN, LGALSL, NR5A1, NTN1, BHLHE22, DLX2,
ONECUT1, INSM1, CUX2, PAX2, NR4A2, SP8, CDX2, HOXD10, PITX2, MSX1, SLC6A2, MECOM, BHLHE23, FOS, AJAP1, BCL11B, BARHL2, POU3F1, DLX6, LRIG1, LMO1, OTX2, ZIC4, GATA3, FOXF1,
GRIK3, OLIG2, ESRRG, MSX2, EGFR, HOXD1, OTP, ELAVL2, EGR1, CCN1, CDK5R2, RAX, WNT3A, HOXA2, BMP7, SP9, FEV, IRX1, HIC1, MYB, ECEL1, MYOD1, ZIC2, LHX2, DLGAP2,
DMRT3, TBX4, PTF1A, TBX15, PDGFRA, PRMT8, BARX2, HOXB9, FZD10, GATA4, PRDM16, SALL1, LHX8, EVX1, SOX11, CACNA1A, HES5, SIM1, HOXA5, WNT7B, POU4F1, CYP26B1, SEZ6, SHH, NKX61,
SOX6, C1QL2, LHFPL3, HMX3, HOXC13, FGFR2, SIM2, ASCL2, ASCL1, SOX2, LHX9, TWIST1, EGR3, TBX1, EBF1, PCDH8, FOXQ1, VSX2, NFIA, HOXA10, BARX1, TBR1, ZIC1, FOXA1

Gene list: GSX1
